Relations of Homo sapiens PAQR4 in MSigDB transcription factor motif sets, through Pathway Commons

PAQR4 has its expression controlled by AHR; E2F1; E2F4; GTF3A; LEF1; MTF1; NRF1; PAX4; PITX2; PTF1A; RB1; REST; SOX9; SP1; TFDP1; TFDP2.